# NONMMUG040469

Organism: Mus musculus
Source: miEAA, NPInter mature

microRNAs (5):
mmu-miR-103-3p mmu-miR-107-3p mmu-miR-138-5p mmu-miR-433-3p mmu-miR-542-3p
